Gene list: PMC5595433-elife-27450-supp1.xlsx-Figure 2 Gene Lists-BOM Upregulated GRHL2
Species: Homo sapiens
Database: Enrichr library Rummagene transcription factors
Study: PMC5595433
Set type: gene sets mined from supplementary tables of open-access papers
Resource: https://rummagene.com/

Genes (61):
ALS2CL, ANK2, ARHGAP6, ATP1B2, ATP6V0C, B3GALNT1, B4GALNT2, BAIAP2, BAZ1A, BEST2, CANX, CHTOP, CLTC, CNTNAP2, COX10, CYP4F22, DUOXA2, EDN1, ELK4, ELOVL5, ELOVL6, ENDOU, ENTREP1, GDPD1, GLB1,
GM2A, HENMT1, HSD11B2, IGDCC3, LRP5, LRRC36, MAN1A2, MCFD2, MEGF8, MLEC, NCOA6, NR2F6, OAT, ODAD4, OSBPL6, PPM1L, PPP3CA, PTBP2, RLBP1, SAT1, SCRT1, SLC3A2, SLC66A1, SNX33, SPINT2,
TFAP2A, THAP4, TM4SF1, TMCO4, TNFSF14, TTPA, VAMP8, VGLL3, WFS1, WNT7B, WWC1
